# negative regulation of lipid storage

Organism: Macaca mulatta
Source: Gene Ontology annotations
Aspect: biological process
Evidence codes: IEA electronic annotation

Any process that decreases the rate, frequency or extent of lipid storage. Lipid storage is the accumulation and maintenance in cells or tissues of lipids, compounds soluble in organic solvents but insoluble or sparingly soluble in aqueous solvents. Lipid reserves can be accumulated during early developmental stages for mobilization and utilization at later stages of development.

Genes annotated directly: involved in, IEA (5):
CRP, ITGAV, ITGB3, ABCG1, PPARG

Further genes annotated to more specific terms (7):
TREM2, NR1H2, F6ZRF7, NR1H3, LOC699486, PPARA, TTC39B

Identifier: GO:0010888
Parent terms: is a regulation of lipid storage; is a negative regulation of cellular process; is a negative regulation of lipid localization
Regulates: negatively regulates lipid storage
Child terms with annotated genes: negative regulation of cholesterol storage (7); negative regulation of triglyceride storage (1)
